GO term: isoprenoid metabolic process
Species: Caenorhabditis elegans
Database: Gene Ontology annotations
Description: The chemical reactions and pathways involving isoprenoid compounds, isoprene (2-methylbuta-1,3-diene) or compounds containing or derived from linked isoprene (3-methyl-2-butenylene) residues.
Identifier: GO:0006720
Synonyms: isoprenoid metabolism
Parent terms: is a lipid metabolic process
Child terms with annotated genes: terpenoid metabolic process (7); isoprenoid biosynthetic process (10); isoprenoid catabolic process (3); polyprenol metabolic process (1); terpene metabolic process (3)
Aspect: biological process
Evidence codes: IEA electronic annotation

Genes annotated directly: involved in, IEA (5):
- bcmo-1 (Beta,beta-carotene 9',10'-oxygenase)
- bcmo-2 (Beta,beta-carotene 9',10'-oxygenase)
- F49E10.2 (Carotenoid oxygenase)
- fdps-1 (Farnesyl pyrophosphate synthase)
- coq-1 (All trans-polyprenyl-diphosphate synthase PDSS1)

Further genes annotated to more specific terms (11):
- B0524.2 (PNPLA domain-containing protein)
- coq-2 (4-hydroxybenzoate polyprenyltransferase, mitochondrial)
- D1054.1 (PNPLA domain-containing protein)
- dhs-4 (Short-chain dehydrogenase/reductase 3)
- F32D8.13 (Phosphomevalonate kinase)
- hmgr-1 (3-hydroxy-3-methylglutaryl coenzyme A reductase)
- hmgs-1 (Hydroxymethylglutaryl-CoA synthase)
- idi-1 (isopentenyl-diphosphate Delta-isomerase)
- mvk-1 (GHMP kinase C-terminal domain-containing protein)
- T01G1.4 (Alkyl transferase)
- Y48B6A.13 (Diphosphomevalonate decarboxylase)
